Organism: Mus musculus
Source: TFLink, small-scale evidence

Targets (9):
- Alox8 (arachidonate 8-lipoxygenase): inferred by curator [TRRUST]; PMID 14711820, 29087512
- B4galnt1 (beta-1,4-N-acetyl-galactosaminyl transferase 1): inferred by curator [TRRUST]; PMID 29087512, 24102378
- Col2a1 (collagen, type II, alpha 1): inferred by curator [TRRUST]; PMID 29087512, 11447232
- Dhfr (dihydrofolate reductase): inferred by curator [TRRUST]; PMID 29087512, 14726517
- Ets1 (Ets proto-oncogene 1, transcription factor): inferred by curator [TRRUST]; PMID 16300938, 29087512
- Id3 (inhibitor of DNA binding 3): inferred by curator [TRRUST]; PMID 16216350, 29087512
- Mgp (matrix Gla protein): inferred by curator [TRRUST]; PMID 29087512, 19306294
- Pcyt1a (phosphate cytidylyltransferase 1, choline, alpha isoform): inferred by curator [TRRUST]; PMID 10744779, 29087512
- Ucp2 (uncoupling protein 2 (mitochondrial, proton carrier)): inferred by curator [TRRUST]; PMID 11150307, 29087512

Transcription factor: Zrsr1 (zinc finger (CCCH type), RNA binding motif and serine/arginine rich 2, pseudogene 1)
